Organism: Rattus norvegicus
Source: Alliance of Genome Resources disease annotations
Evidence codes: IEA electronic annotation

Associated genes (2):
- Rbmx (RNA binding motif protein, X-linked): implicated via orthology, IEA based on RBMX (Hsa)
- Rbmxl1 (Rbmx like 1): implicated via orthology, IEA based on RBMX (Hsa)

Disease: syndromic X-linked intellectual disability Shashi type
A syndromic X-linked intellectual disability characterized by moderate intellectual deficit, obesity, macroorchidism and a characteristic facies that has material basis in mutation in the RBMX gene on chromosome Xq26.
Identifier: DOID:0060826
Synonyms: MRXS11; MRXSSH; orofaciodigital syndrome, Shashi type; Shashi type of X-linked syndromic intellectual developmental disorder; Shashi X-linked mental retardation syndrome; SMRXS
Parent terms: is a syndromic X-linked intellectual disability
